Organism: Caenorhabditis elegans
Source: Alliance of Genome Resources disease annotations
Evidence codes: IEA electronic annotation

Associated genes (1):
- svh-1 (Serine protease svh-1): implicated via orthology, IEA based on TMPRSS15 (Hsa)

Disease: enterokinase deficiency
An intestinal disease characterized by early-onset failure to thrive, edema, hypoproteinemia, diarrhea and fat malabsorption that has material basis in homozygous or compound heterozygous mutation in the TMPRSS15 gene on chromosome 21q21.1.
Identifier: DOID:0111667
Synonyms: congenital enterokinase deficiency; congenital enteropathy due to enteropeptidase deficiency; deficiency of enteropeptidase; enteropeptidase deficiency; TMPRSS15-RELATED CONDITION; TMPRSS15-RELATED DISORDERS
Parent terms: is a autosomal recessive disease; is a intestinal disease; is a inherited metabolic disorder
